Organism: Macaca mulatta
Source: Gene Ontology annotations
Aspect: cellular component
Evidence codes: IBA biological aspect of ancestor; IEA electronic annotation

Genes annotated directly (4):
- NCAPG: part of, IBA; IEA
- NCAPG2: part of, IBA; IEA
- NCAPH2: part of, IBA
- SMC2 (structural maintenance of chromosomes 2): part of, IBA; IEA

Genes annotated directly: part of, IEA; IBA (4):
- NCAPD2
- NCAPD3
- NCAPH
- SMC4 (structural maintenance of chromosomes 4)

GO term: condensin complex
A multisubunit protein complex that plays a central role in chromosome condensation in meiosis and mitosis.
Identifier: GO:0000796
Parent terms: is a protein-containing complex; part of chromosome
